PMC5121332-ncomms13396-s6.xlsx-D14 down-Lmo2 bound-Supplementary Data 5 4Dpi Lmo2-bound Genes That Downregulated At 14Dpi
Homo sapiens, Enrichr library Rummagene signatures

Study: PMC5121332
Set type: gene sets mined from supplementary tables of open-access papers
Resource: https://rummagene.com/

Labelled down (36):
AQP5, SPP1, BDNF, ACOT7, RCAN2, ANKRD1, RBPMS2, TPD52, HBEGF, MSN, CD44, GREM1, CD151, GADD45G, NOCT, PLAU, GLIPR2, GNG2, TBC1D2, MICAL2, LRIG1, DPYSL3, IL33R, RRBP1, BMPER,
ITGA5, CMTM4, ASS1, FEZ1, FEZ2, ETS1, NPTX2, THBS1, CAPN2, DOK1, DUSP1
